UDP-N-acetylglucosamine diphosphorylase activity
Candida albicans SC5314, Gene Ontology annotations

Catalysis of the reaction: N-acetyl-alpha-D-glucosamine 1-phosphate + UTP = diphosphate + UDP-N-acetyl-alpha-D-glucosamine.

Identifier: GO:0003977
Synonyms: UDP-N-acetylglucosamine pyrophosphorylase activity
Parent terms: is a uridylyltransferase activity
Aspect: molecular function
Evidence codes: IBA biological aspect of ancestor; IDA direct assay; IGI genetic interaction

Genes annotated directly (1):
- UAP1 (UDP-N-acetylglucosamine diphosphorylase): enables, IDA PMID:9603950; IDA PMID:17392279; IGI with SGD:S000002261 PMID:9603950; IBA
